Organism: Rattus norvegicus
Source: Rat Genome Database disease ontology annotations
Evidence codes: ISO sequence orthology

Genes annotated directly (2):
- Braf (B-Raf proto-oncogene, serine/threonine kinase): ISO from CTD PMID:24859340
- Smo (smoothened, frizzled class receptor): ISO from CTD PMID:24859340

Disease: ameloblastoma
A cell type benign neoplasm that has material basis in odontogenic epithelium.
Identifier: DOID:0050894
Synonyms: ameloblastomas
Parent terms: is a cell type benign neoplasm; is a musculoskeletal system benign neoplasm; is a Odontogenic Tumors; is a Glandular and Epithelial Neoplasms
